POU5F1 (POU class 5 homeobox 1)
Homo sapiens, ChEA3 tissue library, hematopoietic

Content: genes co-expressed with the factor in samples of this tissue

Co-expressed genes (300):
SOX2, C2CD4C, OTX2, SOX14, SMIM10L2A, KIF1A, DUSP9, EEF1A2, NKX2-2, GPC3, HOXC13, EMILIN3, COL2A1, GPC4, SHISA3, NKX6-1, PALM3, SOX21, SALL3, PEG10, LINGO1, GBX1, KCNS3, CAMSAP3, TMEM59L,
GPRC5B, FAM131C, ART5, DAZL, GSTM3P1, KCNJ4, RP11-746P2.3, C1QL4, SMTNL2, SYPL2, ELOVL2, GOLGA2P7, COL26A1, GABRA5, NALF2, PTPRU, SLC7A3, SH2D5, RP11-178C3.8, CNN2P12, RP11-713C19.1, VAX2, DPYSL5, KISS1R, PRIMA1,
RPRM, HOXD13, SLC26A10P, CBS, IRS4, LHX2, FA2H, C1QL1, TUBB2B, EFNA2, CD276, RP11-5P18.10, MYO10, BRSK2, GNG13, LGR4, VWA1, RIMS4, CCNO, CRYBB3, LGI2, HS6ST2, TMEM54, MDK, POU3F2,
RP11-472G23.3, FEZF1, B4GALNT4, SALL1, WNK2, CDX2, SAPCD2, EFNB1, HS3ST6, CACNA2D2, HOXD12, PACSIN3, PAX2, SCARF2, COL4A6, RPL4, PRSS35, UCHL1, NKX3-2, PPP4R4, JAG2, PDPN, FOXD3, HOXA13, SMARCA1,
KB-1269D1.8, RCOR2, KLHL17, CCKBR, PLAAT1, ASPNAT, PFN2, ADAM11, EN2, ANO4, TRIM9, MSI1, KLRG2, ZNF536, FOXA1, IRX2-DT, SYT6, TENM3, AC007325.2, RP11-364B14.3, HSD11B2, PKM, PRSS12, HSPA12A, B4GALNT3,
ALX1, ARHGAP36, GPR37, RP11-746P2.5, DLX5, TUBB4A, HOXD4, SMIM10L2B, OLFM2, CLDN34, TOMM40, WLS, KLHL25, DAB2IP, FBXO2, NLGN2, VPS37D, EPOP, PCDHB5, BHLHA9, PRR36, TLX1, DMRTA2, UBE2SP1, TEAD2,
FOXN4, PGRMC1, CERS1, RP11-573D15.1, LYPD6, FGFR1, ABCG4, PRSS3P4, ELOVL4, CTXN1, IGF2BP1, FGF4, RP11-182J1.11, FBLN1, SLC4A11, DPYSL4, PLK1, ARHGEF25, SOWAHA, CENPV, AEN, CLDN3, FNDC4, OTOS, DAG1,
PTPRF, RBM24, RP11-328P23.2, NES, TFAP2C, GBX2, FGFR2, GLB1L2, B4GALNT1, NXN, RP1-62D2.4, PSAT1, RP1-169P22.2, ATOH1, PIMREG, ARHGAP39, NKX2-4, FZD9, PRELID3BP2, RAB15, OGDHL, TBCD, SOX8, DBNDD1, ASIC1,
RP11-345E19.2, RAB3B, CDS1, IGFBPL1, LLGL1, PDZD4, GNA11, CDO1, MAPK4, ERICH5, PNMA2, POU3F1, ABCA3, DBN1, SHC2, MARCKSL1, RTN4RL1, PIANP, LRRN1, KIF1C, FBXL7, UBE2S, NCKAP1, RP11-248B24.5, NPTX1,
POU3F3, WSCD1, SLC6A8, RCN2, LSR, PCBP4, TUBA1C, GLI3, CELSR2, KCTD8, RP11-248E9.1, GDF1, CKB, CDH6, CBARP, KLC2, FHOD3, ARHGEF16, EVX1, LIN28B, GJC1, RP11-152F13.10, SP5, MARK1, GET1P1,
RAC3, CEP170B, LHX1, FTH1P19, LIN28A, NUDT11, RP11-357K9.2, NELL2, COL27A1, TRAP1, SRRM3, AGRN, HACD3, TMSB15A, CACNG7, NUS1P2, TMEM278, AC009133.23, SNCB, ENAH, RP11-272J7.6, CASKIN1, ZIC3, FREM2, FGFR4,
PPP1R1A, RND2, PLCG1, ASRGL1, ITM2A, DLX4, AZGP1P2, FBN2, RP11-545G3.2, OR7E101P, TRIM54, CAMKV, IL9, KCNG3, PTMS, CRMP1, FBN3, FIGNL2, CMTM4, SLITRK2, AC009336.19, LPCAT1, NETO2, HSPA4L, CTB-50L17.10
